Organism: Mus musculus
Source: miEAA, GO Annotations indirect mature

microRNAs (137):
mmu-let-7a-5p mmu-miR-105 mmu-miR-10a-5p mmu-miR-10b-5p mmu-miR-1187 mmu-miR-1190 mmu-miR-1195 mmu-miR-1199-5p mmu-miR-122-5p mmu-miR-1264-3p mmu-miR-129-5p mmu-miR-134-5p mmu-miR-136-5p mmu-miR-139-5p mmu-miR-150-5p mmu-miR-151-5p mmu-miR-155-5p mmu-miR-15a-5p mmu-miR-15b-5p mmu-miR-16-5p mmu-miR-17-5p mmu-miR-181a-5p mmu-miR-185-5p mmu-miR-186-5p mmu-miR-1907
mmu-miR-1912-3p mmu-miR-1938 mmu-miR-1941-3p mmu-miR-195a-5p mmu-miR-1968-5p mmu-miR-196a-5p mmu-miR-19b-3p mmu-miR-1b-5p mmu-miR-206-3p mmu-miR-22-3p mmu-miR-223-3p mmu-miR-24-3p mmu-miR-26a-5p mmu-miR-28a-5p mmu-miR-290a-5p mmu-miR-292a-5p mmu-miR-297b-3p mmu-miR-298-5p mmu-miR-301b-3p mmu-miR-3080-3p mmu-miR-3082-5p mmu-miR-3089-5p mmu-miR-30a-5p mmu-miR-30b-5p mmu-miR-30c-5p
mmu-miR-30d-5p mmu-miR-30e-5p mmu-miR-322-5p mmu-miR-324-3p mmu-miR-325-3p mmu-miR-327 mmu-miR-329-3p mmu-miR-33-5p mmu-miR-335-3p mmu-miR-339-5p mmu-miR-340-5p mmu-miR-342-3p mmu-miR-344d-3p mmu-miR-344e-3p mmu-miR-3473a mmu-miR-3473c mmu-miR-3475-3p mmu-miR-34b-5p mmu-miR-362-3p mmu-miR-362-5p mmu-miR-363-5p mmu-miR-377-3p mmu-miR-384-5p mmu-miR-3961 mmu-miR-410-3p
mmu-miR-425-5p mmu-miR-431-5p mmu-miR-451a mmu-miR-466a-3p mmu-miR-466a-5p mmu-miR-466b-3p mmu-miR-466c-3p mmu-miR-466d-3p mmu-miR-466d-5p mmu-miR-466e-3p mmu-miR-466e-5p mmu-miR-466f mmu-miR-466f-3p mmu-miR-466f-5p mmu-miR-466g mmu-miR-466h-5p mmu-miR-466i-3p mmu-miR-466i-5p mmu-miR-466j mmu-miR-466k mmu-miR-466l-3p mmu-miR-466l-5p mmu-miR-466m-3p mmu-miR-466m-5p mmu-miR-466n-3p
mmu-miR-466n-5p mmu-miR-466o-3p mmu-miR-466p-3p mmu-miR-466p-5p mmu-miR-466q mmu-miR-467f mmu-miR-467g mmu-miR-490-3p mmu-miR-491-5p mmu-miR-497a-5p mmu-miR-503-5p mmu-miR-5101 mmu-miR-5114 mmu-miR-5133 mmu-miR-5135 mmu-miR-541-5p mmu-miR-546 mmu-miR-665-3p mmu-miR-669c-3p mmu-miR-669e-5p mmu-miR-669f-3p mmu-miR-669m-3p mmu-miR-669m-5p mmu-miR-677-5p mmu-miR-695
mmu-miR-696 mmu-miR-706 mmu-miR-708-5p mmu-miR-709 mmu-miR-758-3p mmu-miR-7b-5p mmu-miR-804 mmu-miR-876-5p mmu-miR-882 mmu-miR-883a-3p mmu-miR-883b-3p mmu-miR-9-5p

microRNA set: adipose tissue development (GO:0060612)
